NEUROG3 (neurogenin 3)
Homo sapiens, ChEA3 tissue library, fibroblast

Content: genes co-expressed with the factor in samples of this tissue

Co-expressed genes (300):
LRRC10B, NEUROG2, KRTAP9-3, SFTPA2, NGB, KRTAP4-2, TCHH, GADD45G, KRTAP3-2, TTYH2, MYO7A, IGHE, KRTAP9-2, C14orf180, SYT7, NTRK1, CRACDL, KRTAP9-8, TNFRSF18, FAM222A, IGFBPL1, SPMAP2, HAPLN4, CHRNA3, PGA5,
HES6, KRTAP9-7, TRIM10, TSPAN33, MYCL, ARHGAP9, KRTAP4-4, CNIH2, C1QL1, HEPACAM2, ZBTB18, SLC18A3, WFIKKN2, DISP3, ITGA9, SEMA6B, SEMA5B, APBA2, SLC32A1, GMIP, TBC1D3F, PBXIP1, SLC17A1, NEUROD4, NCS1,
NNAT, ATP1A3, DLL3, WNT10A, INSM1, NINJ1, GGTLC3, TAC3, ICAM5, SSTR3, GLCE, SLC44A3, PCBP4, SSTR2, INSRR, ANKS1A, PVALB, MAPK8IP1, GRM2, SPOCK2, KRTAP3-3, RELL1, ZDHHC22, RASL11B, RHBDL3,
KALRN, GKAP1, SHD, PPP2R1B, TMEM63C, CUZD1, MTRNR2L4, KRTAP9-1, UNC5A, JUP, PPP1R16B, KLHL25, RALGDS, DNTT, LIMD1, DBN1, LZTS1, ITGA7, KCNK12, ATP2B3, TSPAN13, RAB26, NECAB3, SERPINI1, MAPK8IP3,
MGAT4A, LUZP4, LRFN1, CBFA2T2, PPP1R17, NRGN, SYNM, CHGB, RAX, AGAP3, SLC6A13, TRAF4, KRTAP4-3, RBM24, LDLRAP1, CHST8, H2AC25, CAPN5, MICAL1, CSPG4P10, TACC2, PGA3, LRRC4, MCC, FAM53B,
RCOR2, CRYBG3, TMEM71, TSPAN9, SEPTIN6, ZNF462, ABTB3, HSPA12A, KCNK18, CDC34, PLD3, MAPK15, ACLY, IP6K3, GATM, TWF2, DDB1, CIB4, ASS1, LRIG1, ULBP3, DNM2, PDLIM4, FBXO10, TECPR1,
SUSD2, FGD6, HS6ST1, PPFIA4, MTRNR2L6, PTPRU, MYO5B, TAMALIN, PKDCC, HK1, PLTP, SH3BP1, TFDP2, RP11-1415C14.3, BIN1, CH507-154B10.3, INHBE, MPPED1, GTF3C1, CRACD, DNAJC12, BCR, HMGA1P7, SNCB, RPRML,
WNT9A, BTN2A2, COQ8A, LHX5, SPINK4, C2CD4C, MIB1, ADCY5, ST13, MARCKSL1, AMBP, KRTAP29-1, MAN2A1, NECTIN1, LRP4, LRRC8B, ANKRD26P3, THEM7P, MFSD12, MPP7, TMEM114, DHH, RASSF3, CACNG5, KCNJ6,
ACTN3, RAPGEF5, TBC1D16, GPC2, CLCN1, ACER2, SNPH, ZBTB46, KLHDC8A, NKAIN1, PTPN5, BCL7A, KSR1, MEX3A, CBFA2T3, CHD4, TMEM169, PGA4, SSBP3, PRDM8, MAT2A, FHDC1, RP11-346J10.2, SPTBN2, LDB1,
RP11-104C4.4, PGD, BPNT2, TRIM26, UNC5B, SCG2, KRTAP10-10, KCNQ1, IDH2, TUBA4A, TMEM151A, PIK3R3, MYBPC2, MAFA, CDIP1, SDK1, ARHGAP42, DLL1, GABRQ, TTC39A, TRIM9, HECW2, STYXL2, H2BC12L, CCDC177,
SMPDL3B, MSX2P1, RP11-495P10.4, WNK2, SEL1L3, H2BC21, CA7, MUSTN1, LMTK1, MRAP2, REM1, VASH2, HSPH1, CHAT, AQP12A, ASIC1, GH2, TEX2, BTBD17, SCN7A, GRAMD1A, CACNA2D2, KCNF1, APOBEC2, ARVCF,
EIF4E1B, BCAN, P3H1, CHRD, NHLH2, FAM131A, RET, PLXNA1, C1orf115, BRMS1, FMNL3, TRABD2A, DRP2, ZNF106, NAXD, TRIM62, VSTM2B, GADD45A, CNMD, XXBAC-BPG248L24.10, C14orf132, KRTAP10-4, CNTN5, COL26A1, C3orf80
